# KP2 PANCREAS TenPx36

Organism: Homo sapiens
Source: Enrichr library CCLE Proteomics 2020
Set type: proteins with high abundance in a cell line or tissue by mass spectrometry
Resource: https://portals.broadinstitute.org/ccle

Genes (773):
ABCA2, ABCB6, ABHD11, ABHD12, ABHD16A, ABLIM3, ABRAXAS1, ACAA1, ACBD4, ACE2, ACOT11, ACP3, ACSF2, ACSL6, ADAM22, ADGRE5, ADGRF1, ADK, ADPRS, AFAP1, AFAP1L2, AGAP1, AGO1, AGO4, AGPAT3,
AGRN, AHR, AIF1, AIF1L, AK4, AKAP9, AKR1A1, AKTIP, ALDH1A3, ALDH3A1, ALDH3A2, ALDH3B1, ALG12, ALOX5, ALPP, AMOT, AMPD3, ANG, ANK3, ANKIB1, ANKMY2, ANKRD24, ANKRD36C, ANO1, ANO9,
ANXA1, ANXA11, ANXA3, ANXA4, ANXA8, ANXA9, AOC1, AP1B1, AP1S3, AP2A2, AP2B1, APH1A, API5, APIP, APLP1, APMAP, APOBEC3C, APOBEC3D, APOBEC3G, APOL1, APOL3, ARAP3, ARF4, ARHGAP12, ARHGAP23,
ARHGAP27, ARHGEF28, ARMC10, ARMH3, ARPIN, ARSD, ASAH1, ATG4C, ATP6V1B1, ATRN, ATXN1, B3GNT3, B3GNT7, B4GALT5, B9D2, BAIAP2, BAK1, BCAS1, BCKDHB, BCL2L15, BEND7, BICDL2, BMPR2, BOK, BPGM,
BROX, BRSK2, BSDC1, BTD, BTG3, BTN3A3, C19orf33, C1GALT1, C1GALT1C1, C1RL, CACFD1, CACUL1, CAMK2G, CAPS, CARD10, CASK, CCDC186, CCDC6, CCDC82, CCDC9B, CCSER2, CD109, CD9, CDA, CDC42BPG,
CDH5, CDON, CEL, CELSR1, CEMIP2, CEP95, CFB, CFH, CGB2, CHID1, CIB1, CLDN1, CLDN6, CLIC3, CLIC5, CLIC6, CLSTN1, CMAS, CMIP, CMPK2, CMTR1, CNNM2, CNNM3, CNNM4, COASY,
COG6, COL12A1, COL26A1, COPG2, COPZ2, CORO2A, COXFA4, CP, CRAT, CRB2, CRELD1, CRYBG2, CST5, CTNNA2, CTNNBIP1, CTNND1, CTSH, CTSO, CTSZ, CYFIP1, CYP4F11, CYP4F12, CYTH3, DAB2IP, DAPK1,
DAPP1, DBP, DCAF1, DCN, DDR1, DDX11, DDX60, DDX60L, DHRS11, DHRS9, DHX16, DHX29, DHX58, DHX8, DLG1, DLG2, DLG5, DMBT1, DMWD, DNAJA4, DNAJB12, DNAJB2, DNAJC3, DNAJC5, DNAL4,
DOCK5, DOCK9, DOLK, DPP7, DPYD, DRAM2, DSTN, DTX2, DTX3L, DXO, DYNC2I1, DYRK1B, ECHDC2, EDIL3, EEIG2, EFCAB14, EFCAB7, EFNB2, EHBP1L1, EHF, EIF2AK2, ELF3, ELMO3, EML2, EML3,
ENPP5, ENTPD8, EOGT, EPB41L1, EPHB2, EPHX1, EPN3, EPS8, EPS8L1, EPS8L2, ERAP1, ERBB2, ERBB3, ERGIC1, ERLIN1, EVPL, EXOC8, FAM171B, FAM20B, FAM3C, FAM50A, FAM76A, FBLN1, FBXL18, FBXO2,
FBXO4, FCHO2, FERRY3, FHIP1A, FHL2, FKBP15, FLNB, FLOT1, FLOT2, FN3K, FOSB, FOXJ2, FRMPD1, FUCA1, FYCO1, GAA, GAL3ST1, GALE, GALM, GALNT12, GALNT3, GALNT7, GALNT8, GALT, GASK1B,
GATA1, GATA4, GBA1, GDA, GDAP2, GFRA2, GIPC1, GLB1L2, GLUD1, GLUL, GNAZ, GNG12, GOLGB1, GOLPH3L, GPC4, GPD2, GPRC5A, GPRC5C, GRAMD4, GRB7, GRHL1, GSDMB, GSTK1, GSTT1, GULP1,
GUSB, H1-5, H6PD, HBP1, HCAR2, HDAC9, HELZ2, HEMK1, HERC5, HEXA, HEXB, HID1, HMBS, HMGCL, HMGXB3, HNF1B, HNRNPLL, HS2ST1, HSD17B4, HSDL2, HSPA1A, HSPA6, HSPG2, HTATIP2, IDUA,
IFI35, IFIH1, IFIT3, IFT172, IFT38, IFT46, IFT54, IFT56, IFT57, IFT70A, IFT74, IFT80, IGF2BP3, IGSF1, IL15RA, INF2, INPP4B, IPMK, IQCE, IQGAP1, IRF6, IRF7, ISG15, ITGA3, ITGA6,
ITGB4, ITGB6, ITGB8, ITM2B, ITPR2, ITPR3, ITPRID2, ITSN1, JOSD2, JRKL, KBTBD4, KCTD17, KCTD18, KCTD3, KDM3B, KDM5C, KDM5D, KIF13B, KIF16B, KLC3, KLF3, KLHDC7A, KLHDC8B, KLHL36, KLK10,
KLK6, LAMTOR2, LCN2, LCOR, LEMD2, LGALS3, LGALS3BP, LGALS9, LGALS9C, LHPP, LIMK2, LIN28A, LIPT2, LMBRD1, LMNA, LMO4, LMO7, LPCAT2, LRG1, LRP2, LRPAP1, LRRC1, LRRC41, LRTM3, LTBP2,
LVRN, LY6D, LZTS2, MACC1, MAML2, MAN1B1, MAOA, MARVELD2, MB, MBNL2, MBOAT7, MCAT, ME3, MECR, MEGF6, MEIS2, METRNL, MGAT3, MGAT4B, MICALL1, MICALL2, MID1IP1, MINDY1, MPP3, MPP7,
MPRIP, MPZL2, MSX1, MTARC2, MTX2, MUC1, MUC16, MUC20, MVP, MX1, MX2, MYH14, MYO18A, MYO5B, MYOZ2, NAALADL2, NAE1, NAGA, NANS, NBEA, NCK2, NCKAP1, NDRG4, NEDD4, NELFCD,
NF2, NHLRC3, NHSL3, NIBAN2, NKIRAS2, NLRX1, NME6, NMI, NPEPL1, NPEPPS, NPRL3, NR2F1, NR2F2, NR2F6, NR3C2, NT5C2, NUMA1, OAS3, OASL, OLFML2A, OPHN1, ORMDL2, OSBPL3, OSCP1, PACSIN3,
PADI1, PAFAH2, PANK1, PANX2, PARP9, PAX7, PCDH7, PCTP, PCYOX1, PDE6D, PDGFC, PDGFD, PDP1, PDPR, PDXK, PEG10, PGK2, PGM1, PGM5, PHF11, PHKG2, PI4KAP2, PIBF1, PICALM, PIK3IP1,
PIK3R3, PIR, PKHD1L1, PKN2, PKP2, PKP3, PLAAT3, PLAG1, PLAT, PLCL2, PLD1, PLEKHA7, PLEKHS1, PLPP3, PLXNB2, PNPLA4, PODXL, POLB, POLD1, POLK, POLM, POR, PPL, PPOX, PPP1R21,
PPP1R26, PPP1R3F, PPT1, PPWD1, PREX2, PRKAR2A, PRKCD, PRKCQ, PROM2, PRSS23, PRSS8, PSG6, PTGES2, PTPRA, PTPRF, PTPRU, PURA, PURB, PUSL1, PXYLP1, PYROXD2, QARS, RAB11A, RAB11B, RAB11FIP4,
RAB11FIP5, RAB12, RAB17, RAB25, RAD17, RALGAPA2, RAP1GAP, RASEF, RASSF5, RBBP8NL, RBM11, RBPMS, RCC2, RDX, REEP3, REPS2, RGL2, RHBDL2, RIN3, RLIM, RNASEL, RNF157, RNF8, RPA1, RPGR,
RPS6KA4, RPS6KA5, RTL8A, RUFY2, RXRA, S100A10, S100A11, S100A6, SAE1, SAMD12, SAMHD1, SAP30L, SAT2, SBF2, SCAMP1, SCAMP2, SCARB2, SCEL, SCP2, SCRN2, SDC1, SDSL, SEC14L2, SEC23B, SELENOW,
SEMA3A, SEMA3B, SENP1, SEPTIN10, SEPTIN2, SEPTIN7, SEPTIN8, SEPTIN9, SETD9, SETX, SH3BGRL2, SH3BP5, SH3GLB2, SHC1, SHISA4, SIGIRR, SIL1, SIRT7, SKIL, SLC15A2, SLC16A7, SLC1A3, SLC25A10, SLC25A13, SLC25A22,
SLC25A40, SLC27A1, SLC29A3, SLC2A1, SLC2A3, SLC2A4RG, SLC35F5, SLC36A1, SLC38A10, SLC39A11, SLC41A3, SLC44A1, SLC49A4, SLC6A14, SLPI, SMARCC2, SMIM19, SNCG, SNTA1, SNX24, SOWAHD, SP140L, SPATS2L, SPG21, SPINT1,
SPOCK1, SPP1, SPRR3, SPTBN2, SRGAP3, SSH3, STARD9, STEAP3, STIM1, STING1, STK11IP, STK16, STN1, STRA13, STX17, STX3, STXBP2, SUCO, SUDS3, SULT2B1, SUMF1, SUN1, SVIL, SYCE1, SZT2,
TACSTD2, TAF1, TALDO1, TCTN2, TEAD3, TECR, TENM1, TESK1, TGFBR2, TGM2, TICAM2, TIMP2, TINAGL1, TJP2, TKT, TLCD1, TLE2, TLR3, TM7SF2, TM9SF3, TMBIM1, TMC4, TMEM101, TMEM106A, TMEM127,
TMEM134, TMEM222, TMEM63A, TMEM63B, TMEM67, TMPRSS11E, TMPRSS4, TNC, TNFRSF10C, TNFRSF1A, TNKS2, TRAF4, TRAPPC6A, TRIM11, TRIM23, TRIM25, TRIM29, TRIM32, TRIM56, TRIM8, TRIOBP, TSG101, TSLIG3C, TSPAN1, TTC17,
TTC21A, TTC7A, TTC8, UACA, UBA3, UBXN11, UBXN4, UEVLD, UNC45B, UNC93B1, URGCP, USP27X, USP28, USP40, USP54, VGLL1, VPS25, VPS37B, VPS9D1, VTCN1, VWA5A, VWA5B2, VWDE, WDR13, WDR19,
WDR45B, WDR55, WDR59, WDTC1, WFS1, WIPI1, XPR1, XRCC5, XRCC6, XTBD1, YIPF6, ZBED1, ZBTB4, ZFP3, ZFPL1, ZMYM5, ZMYM6, ZNF419, ZNF451, ZNF503, ZNF688, ZNF704, ZSWIM3
